Organism: Aspergillus nidulans FGSC A4
Source: Gene Ontology annotations
Aspect: biological process
Evidence codes: IEA electronic annotation

Genes annotated directly (3):
- ANIA_06142 (nuclear cap-binding protein subunit CBC2): involved in, IEA
- ANIA_04304 (monothiol glutaredoxin GRX5): involved in, IEA
- ANIA_07250 (protein nha1): involved in, IEA

Further genes annotated to more specific terms (40):
kexB, ace1, sskB, rcoA, AN4029, pbsA, AN2204, srrA, psrA, ANIA_01545, tcsB, AN7799, gpdA, ipp1, sho1, csmA, AN2882, sakA, AN8690, adaB, AN0656, nikA, aldA, gldB, AN6010,
hsp60, atp9, enoA, ypdA, ANIA_00134, AN7484, AN0641, cdcA, ANIA_07041, hsp70, sskA, mpkC, ANIA_05666, ste20, prxA

GO term: response to osmotic stress
Any process that results in a change in state or activity of a cell or an organism (in terms of movement, secretion, enzyme production, gene expression, etc.) as a result of a stimulus indicating an increase or decrease in the concentration of solutes outside the organism or cell.
Identifier: GO:0006970
Synonyms: osmotic response; osmotic stress response
Parent terms: is a response to stress; is a response to abiotic stimulus
Child terms with annotated genes: hyperosmotic response (11); response to salt stress (5); cellular response to osmotic stress (38)
